Set: Thin skin
Species: Homo sapiens
Database: Enrichr library DisGeNET
Set type: genes associated with a disease
Resource: https://www.disgenet.org

Genes (67):
ERCC4 EDARADD COL7A1 B3GALT6 PRKACA SLC39A13 PYCR1 CPOX SMARCAD1 PDE11A TP63 B4GALT7 PEPD DDB2 SLC2A10 COL5A2 ERCC2 PPARG ERCC3 ARMC5 NFIX XPC PTDSS1 ZMPSTE24 CTC1
SATB2 COL3A1 TNXB COL5A1 KDF1 AIP TRAF6 GNPTAB ALDH18A1 PRKD1 CDH23 PROC PIK3R1 GNAS KRT2 CHUK SOX18 C1R EDAR PDGFRB PDE8B PPOX GORAB USP8 LIFR
EDA UROD LMNA PRKAR1A FERMT1 COL1A2 ERCC5 ORC1 XPA PORCN FLNA PLOD1 ADAMTS2 CAVIN1 PROS1 TWIST2 COL1A1
